# TBX1

Organism: Homo sapiens
Source: miEAA, NPInter mature

microRNAs (2):
hsa-miR-744-3p, hsa-miR-1180-3p
